POTED (Homo sapiens): relations recorded in curated interaction databases

POTED interacts with POTEB3 (IntAct/BioGRID) [PMID 28514442]; POTEC (IntAct/BioGRID) [PMID 28514442, 33961781].